ASH2L (Homo sapiens): relations recorded in curated interaction databases

ASH2L interacts with ACOT9 (BioGRID) [PMID 33961781]; ACTB (DIP) [PMID 19047629, 19433796]; ACTC1 (IntAct/BioGRID) [PMID 23414517]; ACTN2 (IntAct/BioGRID) [PMID 23414517]; AHCY (IntAct) [PMID 28877994]; AK7 (BioGRID) [PMID 33961781]; AKAP8 (IntAct/DIP) [PMID 23995757]; ANKRD1 (IntAct/BioGRID) [PMID 23414517]; ANKRD9 (BioGRID) [PMID 33961781]; AR (IntAct/DIP/BioGRID) [PMID 22722839, 33640491]; ASXL1 (DIP) [PMID 22722839]; AURKB (IntAct/BioGRID) [PMID 32707033]; BAP1 (BioGRID) [PMID 35446349]; BARD1 (BioGRID) [PMID 22990118]; BDP1 (BioGRID) [PMID 34079125]; BOD1 (BioGRID) [PMID 23508102, 33961781]; BOD1L1 (IntAct/BioGRID) [PMID 23508102, 24981860, 33961781, 35831314]; BPTF (DIP) [PMID 23995757]; BRCA1 (BioGRID) [PMID 22990118, 26831064]; BRCA2 (BioGRID) [PMID 34079125]; BUB3 (IntAct/BioGRID) [PMID 24981860]; C17orf49 (DIP) [PMID 23995757]; C21orf58 (BioGRID) [PMID 33961781]; C9orf78 (BioGRID) [PMID 35241646]; CAPZA3 (BioGRID) [PMID 34079125].
ASH2L interacts with CCAR2 (IntAct/BioGRID) [PMID 19131338]; CCDC69 (BioGRID) [PMID 28514442]; CCNC (IntAct/BioGRID) [PMID 32296183]; CDC27 (BioGRID) [PMID 32076268]; CDC73 (IntAct/DIP/BioGRID) [PMID 19136632]; CEP76 (IntAct/BioGRID) [PMID 32296183]; CHD7 (BioGRID) [PMID 24705355]; CHD8 (IntAct/BioGRID) [PMID 20085832, 24705355, 35831314]; COPS6 (IntAct/BioGRID) [PMID 23414517]; CPSF1 (DIP) [PMID 19136632]; CPSF2 (DIP) [PMID 19136632]; CSNK1E (IntAct/BioGRID) [PMID 32707033]; CSNK2A1 (BioGRID) [PMID 23508102]; CSNK2A2 (IntAct/BioGRID) [PMID 27705803]; CSNK2B (BioGRID) [PMID 23508102, 33961781]; CSTF2 (DIP) [PMID 19136632]; CSTF3 (DIP) [PMID 19136632]; CTNNB1 (BioGRID) [PMID 16510874, 16510875]; CTR9 (DIP) [PMID 19136632]; CTTN (IntAct) [PMID 28877994]; CUL3 (BioGRID) [PMID 35563538]; CXXC1 (IntAct/DIP/BioGRID/HPRD) [PMID 16253997, 18082152, 18680430, 19410543, 19433449, 20305087 and 9 more]; DCAF4 (BioGRID) [PMID 30945288]; DLST (BioGRID) [PMID 31076518]; DNAJA2 (BioGRID) [PMID 34079125].
ASH2L interacts with DNMT3L (BioGRID) [PMID 24952347]; DOT1L (BioGRID) [PMID 35850772]; DPF2 (BioGRID) [PMID 28533407]; DPY30 (IntAct/DIP/BioGRID/HPRD) [PMID 16189514, 17500065, 19047629, 19556245, 20305087, 21516116 and 15 more]; DYNC1I2 (BioGRID) [PMID 35831314]; DYNC1LI1 (BioGRID) [PMID 35831314]; DYRK2 (IntAct/BioGRID) [PMID 32707033]; E2F1 (BIND/BioGRID) [PMID 12808131, 17612494]; E2F4 (BioGRID) [PMID 17612494]; ELF1 (IntAct/BioGRID) [PMID 35140242]; ELF2 (IntAct/BioGRID) [PMID 34079125, 35140242]; ELF4 (IntAct/BioGRID) [PMID 35140242]; EMSY (IntAct/BioGRID) [PMID 19131338, 34079125]; EP300 (IntAct/BioGRID) [PMID 23870121]; EPB41L5 (IntAct/BioGRID) [PMID 28514442]; ERG (DIP) [PMID 22722839]; ERN1 (IntAct) [PMID 32814053]; ESR1 (IntAct/BioGRID/HPRD) [PMID 16603732, 21502505, 31527615]; ESR2 (BioGRID) [PMID 29509190]; EZH2 (BioGRID) [PMID 27634302]; FBXW7 (BioGRID) [PMID 32350066, 36395886]; FHL2 (BioGRID) [PMID 31076518]; FIP1L1 (DIP) [PMID 19136632]; FKBP1A (IntAct) [PMID 32814053]; FOS (IntAct/BioGRID) [PMID 35140242].
ASH2L interacts with FOXA1 (DIP/BioGRID) [PMID 22722839, 27926873]; FOXK1 (BioGRID) [PMID 34079125]; FOXK2 (BioGRID) [PMID 34079125]; FOXQ1 (IntAct/BioGRID) [PMID 25609649]; GRHL1 (IntAct) [PMID 35013237]; H2AZ1 (BioGRID) [PMID 35271311]; H2BC10 (BioGRID) [PMID 34079125]; H2BC21 (BioGRID) [PMID 35271311]; H2BC3 (BioGRID) [PMID 27248496]; H2BC4 (BioGRID) [PMID 34079125]; H2BC6 (BioGRID) [PMID 34079125]; H2BC7 (BioGRID) [PMID 34079125]; H2BC8 (BioGRID) [PMID 34079125]; H3-3A (IntAct) [PMID 19556245]; H3-3B (IntAct) [PMID 19556245]; H3-4 (BioGRID) [PMID 12482968, 21124902, 24793694]; H3C1 (BioGRID) [PMID 16713563]; H3C10 (BioGRID) [PMID 16713563]; H3C11 (BioGRID) [PMID 16713563]; H3C12 (BioGRID) [PMID 16713563]; H3C13 (IntAct) [PMID 19556245]; H3C14 (IntAct) [PMID 19556245]; H3C15 (IntAct) [PMID 19556245]; H3C2 (BioGRID) [PMID 16713563]; H3C3 (BioGRID) [PMID 16713563].
ASH2L interacts with H3C4 (BioGRID) [PMID 16713563]; H3C6 (BioGRID) [PMID 16713563]; H3C7 (BioGRID) [PMID 16713563]; H3C8 (BioGRID) [PMID 16713563]; H4C1 (BioGRID) [PMID 27248496, 30804502]; H4C11 (BioGRID) [PMID 27248496, 30804502]; H4C12 (BioGRID) [PMID 27248496, 30804502]; H4C13 (BioGRID) [PMID 27248496, 30804502]; H4C14 (BioGRID) [PMID 27248496, 30804502]; H4C15 (BioGRID) [PMID 27248496, 30804502]; H4C16 (BioGRID) [PMID 27248496, 30804502]; H4C2 (BioGRID) [PMID 27248496, 30804502]; H4C3 (BioGRID) [PMID 27248496, 30804502]; H4C4 (BioGRID) [PMID 27248496, 30804502]; H4C5 (BioGRID) [PMID 27248496, 30804502]; H4C6 (BioGRID) [PMID 27248496, 30804502]; H4C8 (BioGRID) [PMID 27248496, 30804502]; H4C9 (BioGRID) [PMID 27248496, 30804502]; HCFC1 (IntAct/DIP/BioGRID/HPRD) [PMID 12670868, 15199122, 20305087, 23508102, 23870121, 23995757 and 4 more]; HCFC2 (IntAct/BioGRID) [PMID 15199122, 20305087, 23508102, 24981860, 28514442, 33961781 and 1 more]; HDAC1 (BioGRID/HPRD) [PMID 12670868, 35831314]; HDAC2 (BioGRID/HPRD) [PMID 12670868, 35831314]; HEXIM1 (HPRD) [PMID 12670868, 15199122, 16253997, 16603732, 17500065]; HMGA1 (BioGRID) [PMID 35271311]; HMGXB4 (DIP) [PMID 23995757].
ASH2L interacts with HNF4A (IntAct/BioGRID) [PMID 35140242]; HNRNPF (DIP/BioGRID) [PMID 23995757, 35831314]; HSP90AA1 (BioGRID/HPRD) [PMID 12670868, 35831314]; HSPA1A (BioGRID/HPRD) [PMID 12670868, 31076518]; HSPA1B (BioGRID/HPRD) [PMID 12670868, 31076518]; HSPA2 (IntAct) [PMID 32814053]; HSPA4 (BioGRID) [PMID 35831314]; HSPA5 (BioGRID) [PMID 35831314]; HSPA7 (BioGRID) [PMID 31076518]; HSPA8 (BioGRID/HPRD) [PMID 12670868, 35831314]; ICE1 (BioGRID) [PMID 34079125]; IMPDH2 (BioGRID) [PMID 35831314]; INSRR (BioGRID) [PMID 33961781]; IPO5 (BioGRID) [PMID 35831314]; JADE2 (BioGRID) [PMID 23508102]; JADE3 (BioGRID) [PMID 34079125]; KANSL1 (BioGRID) [PMID 24981860]; KANSL2 (BioGRID) [PMID 24981860]; KANSL3 (BioGRID) [PMID 24981860]; KAT14 (BioGRID) [PMID 24981860]; KAT8 (IntAct) [PMID 15960975]; KDM2A (IntAct/BioGRID) [PMID 24981860]; KDM4B (BioGRID) [PMID 21502505]; KDM6A (IntAct/DIP/BioGRID) [PMID 17178841, 17761849, 17825402, 19047629, 19433796, 20305087 and 7 more]; KDM6B (BioGRID) [PMID 17825402].
ASH2L interacts with KHSRP (DIP/BioGRID) [PMID 23995757, 31076518]; KIF14 (BioGRID) [PMID 33961781]; KIF5B (BioGRID) [PMID 35831314]; KMT2A (IntAct/DIP/BioGRID/HPRD) [PMID 15199122, 15960975, 16892064, 19556245, 20064463, 20305087 and 17 more]; KMT2B (IntAct/DIP/BioGRID/HPRD) [PMID 17500065, 19047629, 19433796, 20305087, 23508102, 23995757 and 5 more]; KMT2C (IntAct/DIP/BioGRID/HPRD) [PMID 12482968, 17500065, 19047629, 19136632, 19433796, 20305087 and 10 more]; KMT2D (IntAct/DIP/BioGRID/HPRD) [PMID 12482968, 16603732, 17178841, 17925232, 18495928, 22722839 and 11 more]; KMT2E (BioGRID) [PMID 26886794]; KPNA2 (BioGRID) [PMID 31076518]; LEO1 (DIP) [PMID 19136632]; LHX2 (IntAct/BioGRID) [PMID 35140242]; MAP1B (DIP) [PMID 23995757]; MAX (BIND) [PMID 12808131]; MBIP (BioGRID) [PMID 24981860, 34079125]; MCRS1 (BioGRID) [PMID 24981860]; MDC1 (IntAct/BioGRID) [PMID 29656893]; MED14 (BioGRID) [PMID 28813667]; MEF2D (BioGRID) [PMID 18026121]; MEN1 (IntAct/DIP/BioGRID/HPRD) [PMID 14992727, 15199122, 17050672, 23508102, 23995757, 24981860 and 2 more]; MESD (IntAct/BioGRID) [PMID 32296183]; MGA (BioGRID) [PMID 34079125]; MICU2 (IntAct/BioGRID) [PMID 26186194, 28514442]; MKI67 (IntAct/BioGRID) [PMID 26949251]; MKRN1 (IntAct/BioGRID) [PMID 23414517]; MRE11 (IntAct) [PMID 17500065].
ASH2L interacts with MTA2 (DIP) [PMID 23995757]; MYB (BioGRID) [PMID 20093773]; MYBPC1 (IntAct/BioGRID) [PMID 23414517]; MYC (BIND/IntAct/BioGRID) [PMID 12808131, 35140242]; MYOD1 (IntAct/BioGRID) [PMID 35140242]; MYOM3 (IntAct/BioGRID) [PMID 23414517]; NAPA (IntAct) [PMID 28877994]; NAPG (IntAct) [PMID 28877994]; NBN (IntAct) [PMID 17500065]; NCOA6 (IntAct/DIP/BioGRID/HPRD) [PMID 12482968, 17178841, 17500065, 17925232, 19047629, 19433796 and 5 more]; NFIX (IntAct/BioGRID) [PMID 35140242]; NME5 (BioGRID) [PMID 33961781, 34079125]; NR3C1 (BioGRID) [PMID 31182584]; NUCKS1 (BioGRID) [PMID 35271311]; OGT (IntAct/BioGRID) [PMID 23353889, 23508102, 27705803, 31076518, 34079125, 35831314]; PAGR1 (IntAct/BioGRID/HPRD) [PMID 17500065, 23508102, 24981860]; PARP1 (BioGRID) [PMID 31076518]; PAX6 (IntAct/BioGRID) [PMID 35140242]; PAX7 (BioGRID) [PMID 18066051]; PAXIP1 (IntAct/DIP/BioGRID/HPRD) [PMID 17178841, 17500065, 17925232, 19047629, 19433796, 23508102 and 4 more]; PCMTD2 (BioGRID) [PMID 31076518]; PDS5B (BioGRID) [PMID 35831314]; PELP1 (BioGRID) [PMID 35831314]; PHF8 (BioGRID) [PMID 20208542]; PHGDH (IntAct) [PMID 28877994].
ASH2L interacts with PIP4K2C (BioGRID) [PMID 31076518]; PKN1 (BioGRID) [PMID 24793694]; PLEKHA7 (IntAct) [PMID 28877994]; POLR2B (BioGRID) [PMID 35831314]; PPARG (IntAct/DIP/BioGRID) [PMID 19047629, 24368734]; PPP1CC (IntAct/BioGRID) [PMID 21382349]; PPP6R3 (BioGRID) [PMID 35831314]; PRMT1 (BioGRID) [PMID 21285357]; PRMT5 (BioGRID) [PMID 35831314]; PRPF31 (BioGRID) [PMID 35831314]; PSIP1 (DIP/BioGRID) [PMID 23508102, 23995757, 35831314]; PSMC5 (BioGRID) [PMID 19660582]; PTBP3 (IntAct) [PMID 22575643]; PTPN1 (BioGRID) [PMID 35831314]; PUSL1 (BioGRID) [PMID 33961781]; PWP1 (BioGRID) [PMID 23508102]; PYGO2 (BioGRID) [PMID 20937768]; QRICH2 (DIP) [PMID 23995757]; RAD23B (BioGRID) [PMID 23508102]; RAD50 (IntAct) [PMID 17500065]; RAN (BioGRID) [PMID 35271311]; RBBP4 (DIP/BioGRID/HPRD) [PMID 12670868, 22231400, 23995757, 35831314]; RBBP5 (IntAct/DIP/BioGRID/HPRD) [PMID 12482968, 15199122, 15960974, 16253997, 16603732, 16878130 and 30 more]; RBBP7 (DIP/BioGRID/HPRD) [PMID 12670868, 22231400, 35831314]; RBM11 (BioGRID) [PMID 34079125].
ASH2L interacts with RCC2 (BioGRID) [PMID 31076518]; RECQL4 (BioGRID) [PMID 29229926]; RERE (BioGRID) [PMID 24981860]; RNF2 (IntAct) [PMID 15960975]; RPA2 (BioGRID) [PMID 35831314]; RPL15 (BioGRID) [PMID 33961781]; RPL37A (BioGRID) [PMID 24981860, 33961781]; RPN1 (IntAct) [PMID 28877994]; RPRD1B (IntAct) [PMID 28877994]; RPS27A (IntAct) [PMID 31485071]; RPSA (IntAct) [PMID 28877994]; RRBP1 (IntAct) [PMID 28877994]; RSPRY1 (IntAct) [PMID 28877994]; RUNX1 (BioGRID) [PMID 28533407]; RUVBL1 (BioGRID) [PMID 35831314]; S100A6 (BioGRID) [PMID 23508102]; SAFB (IntAct) [PMID 28877994]; SAP30 (BioGRID/HPRD) [PMID 12670868, 35831314]; SATB2 (DIP) [PMID 23995757]; SDC4 (IntAct) [PMID 28877994]; SEC13 (IntAct) [PMID 28877994]; SEC23A (IntAct) [PMID 28877994]; SEC23B (IntAct) [PMID 28877994]; SEC24C (IntAct) [PMID 28877994]; SEH1L (IntAct) [PMID 28877994].
ASH2L interacts with SEMA7A (IntAct) [PMID 28877994]; SENP3 (BioGRID) [PMID 24930734]; SEPHS1 (IntAct) [PMID 28877994]; SEPTIN2 (IntAct) [PMID 28877994]; SEPTIN7 (IntAct) [PMID 28877994]; SERPINH1 (IntAct) [PMID 28877994]; SET (IntAct) [PMID 28877994]; SETD1A (IntAct/DIP/BioGRID/HPRD) [PMID 12670868, 16253997, 17998332, 20305087, 21653943, 22939629 and 11 more]; SETD1B (IntAct/DIP/BioGRID) [PMID 17998332, 20305087, 23508102, 24981860, 26496610, 26886794 and 3 more]; SF1 (IntAct) [PMID 28877994]; SFPQ (IntAct) [PMID 28877994]; SGF29 (IntAct) [PMID 28877994]; SGTA (IntAct) [PMID 28877994]; SH3GL1 (IntAct) [PMID 28877994]; SH3KBP1 (IntAct) [PMID 28877994]; SHKBP1 (IntAct) [PMID 28877994]; SIN3A (IntAct/BioGRID/HPRD) [PMID 12670868, 35831314]; SIN3B (HPRD) [PMID 12670868]; SIPA1L3 (IntAct) [PMID 28877994]; SIRT6 (BioGRID) [PMID 34244565]; SLBP (IntAct) [PMID 28877994]; SMAD1 (BioGRID) [PMID 27703004]; SMAD2 (BioGRID) [PMID 27703004]; SMAD9 (BIND/IntAct/BioGRID/HPRD) [PMID 15231748]; SMARCA1 (DIP) [PMID 23995757].
ASH2L interacts with SMARCA5 (DIP) [PMID 23995757]; SMN1 (IntAct) [PMID 28877994]; SMN2 (IntAct) [PMID 28877994]; SMTN (IntAct) [PMID 28877994]; SMURF1 (BIND/HPRD) [PMID 15761153]; SMURF2 (BIND/HPRD) [PMID 15761153]; SNRNP70 (IntAct) [PMID 28877994]; SNW1 (IntAct) [PMID 28877994]; SNX9 (IntAct) [PMID 28877994]; SORBS1 (IntAct) [PMID 28877994]; SORBS2 (IntAct) [PMID 28877994]; SOX17 (IntAct/BioGRID) [PMID 35140242]; SOX2 (IntAct/BioGRID) [PMID 30089852, 35140242]; SP1 (IntAct/BioGRID) [PMID 12670868, 35831314]; SP7 (IntAct/BioGRID) [PMID 35140242]; SPINT1 (IntAct) [PMID 28877994]; SPTAN1 (IntAct) [PMID 28877994]; SPTBN1 (IntAct) [PMID 28877994]; SQSTM1 (IntAct) [PMID 28877994]; SRC (IntAct) [PMID 28877994]; SRCAP (BioGRID) [PMID 34079125]; SRRM1 (BioGRID) [PMID 16159877]; SRRM2 (IntAct) [PMID 28877994]; SRRT (IntAct) [PMID 28877994]; SSR1 (IntAct) [PMID 28877994].
ASH2L interacts with STOML2 (IntAct) [PMID 28877994]; STON2 (IntAct) [PMID 28877994]; SUDS3 (BioGRID) [PMID 35831314]; SUZ12 (BioGRID) [PMID 27634302]; SYMPK (DIP) [PMID 19136632]; TAF1 (BIND) [PMID 12808131]; TAF4 (BioGRID) [PMID 35831314]; TAF6 (BioGRID) [PMID 35831314]; TAF7 (BioGRID) [PMID 35831314]; TGFBR1 (BIND/HPRD) [PMID 15761153]; TNRC6A (BioGRID) [PMID 28813667]; TP53 (IntAct/DIP/BioGRID) [PMID 19433796, 23870121, 33961781]; TP53BP1 (IntAct/DIP/BioGRID) [PMID 17500065, 19433796, 29656893]; TRIM67 (BioGRID) [PMID 36215168]; TSNAX (BioGRID) [PMID 35831314]; TTN (IntAct/BioGRID) [PMID 23414517]; TUBA4A (BioGRID/HPRD) [PMID 12482968, 35831314]; TUBB (BioGRID/HPRD) [PMID 12482968, 35831314]; UBR5 (BioGRID) [PMID 33961781, 34079125]; UNC119 (IntAct/BioGRID/HPRD) [PMID 16169070]; USF1 (BioGRID) [PMID 17846119, 21653943]; USP15 (BioGRID) [PMID 35831314]; UTP18 (IntAct) [PMID 15199122]; UTY (IntAct/DIP/BioGRID) [PMID 19047629, 19433796, 24981860]; VPS45 (HPRD) [PMID 17500065].
ASH2L interacts with WDR5 (IntAct/DIP/BioGRID) [PMID 15199122, 15960974, 15960975, 16253997, 16603732, 16878130 and 31 more]; WDR5B (IntAct) [PMID 16603732]; WDR77 (DIP/HPRD) [PMID 16253997, 23995757]; WDR82 (IntAct/BioGRID/HPRD) [PMID 16253997, 20516061, 23508102, 23870121, 24981860, 31076518 and 1 more]; WDR82P1 (BioGRID) [PMID 16253997]; WWP1 (IntAct/BioGRID) [PMID 21988832]; XPO1 (BioGRID) [PMID 26673895]; YEATS2 (BioGRID) [PMID 24981860]; YY1 (IntAct/BioGRID) [PMID 35140242]; ZCCHC8 (BioGRID) [PMID 34079125]; ZMYM6 (BioGRID) [PMID 34079125]; ZNF292 (BioGRID) [PMID 34079125]; ZNF335 (IntAct/BioGRID) [PMID 19131338]; ZNF462 (DIP) [PMID 23995757]; ZRANB1 (BioGRID) [PMID 35944360]; ZSCAN1 (IntAct/BioGRID) [PMID 20211142]; ZZZ3 (BioGRID) [PMID 24981860].
ASH2L is affected by zinc(2+) (IntAct) [PMID 14681455, 17500065, 22266653, 23508102, 25998713, 26886794 and 1 more].
ASH2L is in a complex with BOD1 (IntAct/CORUM) [PMID 12670868, 14681455, 22266653, 23508102, 25998713, 26886794 and 1 more]; BOD1L1 (IntAct/CORUM) [PMID 12670868, 14681455, 22266653, 23508102, 25998713, 26886794 and 1 more]; C17orf49 (CORUM) [PMID 15960975]; CHD8 (CORUM) [PMID 15960975]; CXXC1 (IntAct/CORUM) [PMID 12670868, 14681455, 17355966, 22266653, 23508102, 25998713 and 2 more]; DPY30 (IntAct/CORUM) [PMID 12670868, 14681455, 14992727, 17500065, 21106533, 22266653 and 4 more]; E2F6 (CORUM) [PMID 15960975]; HCFC1 (IntAct/CORUM) [PMID 12670868, 14681455, 15199122, 15960975, 22266653, 23508102 and 3 more]; HCFC2 (IntAct/CORUM) [PMID 12670868, 14681455, 22266653, 23508102, 25998713, 26886794 and 1 more]; HDAC1 (CORUM) [PMID 12670868]; HDAC2 (CORUM) [PMID 12670868]; HSP90AA1 (CORUM) [PMID 12670868]; HSPA4 (CORUM) [PMID 12670868, 15960975]; HSPA5 (CORUM) [PMID 12670868]; HSPA8 (CORUM) [PMID 12670868]; INO80C (CORUM) [PMID 15960975]; KANSL1 (CORUM) [PMID 15960975]; KAT8 (CORUM) [PMID 15960975]; KDM6A (IntAct/CORUM) [PMID 14681455, 17500065, 17761849, 22266653, 23508102, 25998713 and 2 more]; KDM6B (CORUM) [PMID 17825402]; KMT2A (IntAct/CORUM) [PMID 14681455, 15199122, 15960975, 21106533, 22665483, 23508102 and 3 more]; KMT2B (IntAct/CORUM) [PMID 14681455, 14992727, 17500065, 22266653, 23508102, 25998713 and 2 more]; KMT2C (IntAct/CORUM) [PMID 12482968, 14681455, 17500065, 17761849, 22266653, 23508102 and 3 more]; KMT2D (IntAct/CORUM) [PMID 12482968, 14681455, 15960974, 17500065, 17761849, 22266653 and 5 more]; LAS1L (CORUM) [PMID 15960975].
ASH2L is in a complex with MCRS1 (CORUM) [PMID 15960975]; MEN1 (IntAct/CORUM) [PMID 14681455, 14992727, 15199122, 22266653, 23508102, 25998713 and 2 more]; MGAM (CORUM) [PMID 15960975]; N4BP2 (CORUM) [PMID 17761849]; NCOA6 (IntAct/CORUM) [PMID 12482968, 14681455, 17500065, 17761849, 22266653, 23508102 and 3 more]; OGT (CORUM) [PMID 12670868, 23508102]; PAGR1 (IntAct/CORUM) [PMID 14681455, 17500065, 22266653, 23508102, 25998713, 26886794 and 1 more]; PAXIP1 (IntAct/CORUM) [PMID 14681455, 17500065, 17761849, 22266653, 23508102, 24486544 and 3 more]; PELP1 (CORUM) [PMID 15960975]; PHF20 (CORUM) [PMID 15960975]; PITX2 (CORUM) [PMID 24486544]; POLR2B (CORUM) [PMID 14992727]; PPP6R3 (CORUM) [PMID 17761849]; PROSER1 (CORUM) [PMID 17761849]; PRPF31 (CORUM) [PMID 15960975]; PSIP1 (CORUM) [PMID 23508102]; RBBP4 (CORUM) [PMID 12670868]; RBBP5 (IntAct/CORUM) [PMID 12482968, 12670868, 14681455, 14992727, 15199122, 15960974 and 14 more]; RBBP7 (CORUM) [PMID 12670868]; RNF2 (CORUM) [PMID 15960975]; RUVBL1 (CORUM) [PMID 15960975]; SAP30 (CORUM) [PMID 12670868]; SENP3 (CORUM) [PMID 15960975]; SERPIND1 (CORUM) [PMID 15199122]; SETD1A (IntAct/CORUM) [PMID 12670868, 14681455, 17355966, 22266653, 23508102, 25998713 and 2 more].
ASH2L is in a complex with SETD1B (IntAct/CORUM) [PMID 12670868, 14681455, 17355966, 22266653, 23508102, 25998713 and 2 more]; SIN3A (CORUM) [PMID 12670868]; SIN3B (CORUM) [PMID 12670868]; SP1 (CORUM) [PMID 12670868]; SUDS3 (CORUM) [PMID 12670868]; TAF1 (CORUM) [PMID 15960975]; TAF4 (CORUM) [PMID 15960975]; TAF6 (CORUM) [PMID 15960975]; TAF7 (CORUM) [PMID 15960975]; TAF9 (CORUM) [PMID 15960975]; TEX10 (CORUM) [PMID 15960975]; TUBA4A (CORUM) [PMID 12482968]; TUBB (CORUM) [PMID 12482968]; WDR5 (IntAct/CORUM) [PMID 12670868, 14681455, 14992727, 15199122, 15960974, 15960975 and 12 more]; WDR82 (IntAct/CORUM) [PMID 12670868, 14681455, 17355966, 22266653, 23508102, 25998713 and 2 more]; ZNF281 (CORUM) [PMID 17761849]; ZNF335 (CORUM) [PMID 19131338].